TXLNG
Homo sapiens, miEAA, miRTarBase mature

microRNAs (68):
hsa-let-7a-5p, hsa-let-7b-5p, hsa-let-7c-5p, hsa-let-7d-5p, hsa-let-7e-5p, hsa-let-7f-5p, hsa-let-7g-5p, hsa-let-7i-5p, hsa-miR-1238-3p, hsa-miR-1265, hsa-miR-1290, hsa-miR-16-5p, hsa-miR-181a-2-3p, hsa-miR-185-5p, hsa-miR-19a-3p, hsa-miR-19b-3p, hsa-miR-2276-3p, hsa-miR-2392, hsa-miR-26a-5p, hsa-miR-3136-3p, hsa-miR-3167, hsa-miR-335-3p, hsa-miR-340-5p, hsa-miR-3682-3p, hsa-miR-3691-5p,
hsa-miR-376a-2-5p, hsa-miR-376b-5p, hsa-miR-376c-5p, hsa-miR-3927-3p, hsa-miR-4270, hsa-miR-4306, hsa-miR-4318, hsa-miR-4441, hsa-miR-4458, hsa-miR-4500, hsa-miR-4644, hsa-miR-4691-5p, hsa-miR-4708-3p, hsa-miR-4752, hsa-miR-4766-5p, hsa-miR-4772-3p, hsa-miR-544a, hsa-miR-550a-3p, hsa-miR-583, hsa-miR-6079, hsa-miR-6081, hsa-miR-622, hsa-miR-6509-3p, hsa-miR-651-5p, hsa-miR-6510-5p,
hsa-miR-663b, hsa-miR-670-3p, hsa-miR-6731-5p, hsa-miR-6738-3p, hsa-miR-6749-3p, hsa-miR-6754-5p, hsa-miR-6760-5p, hsa-miR-6792-3p, hsa-miR-6831-5p, hsa-miR-6833-5p, hsa-miR-7108-5p, hsa-miR-7155-3p, hsa-miR-8056, hsa-miR-8066, hsa-miR-8080, hsa-miR-8085, hsa-miR-876-5p, hsa-miR-98-5p
